thiamine diphosphate biosynthetic process
Dictyostelium discoideum, Gene Ontology annotations

The chemical reactions and pathways resulting in the formation of thiamine diphosphate, a derivative of thiamine (vitamin B1) which acts as a coenzyme in a range of processes including the Krebs cycle.

Identifier: GO:0009229
Synonyms: thiamin diphosphate biosynthetic process; thiamin pyrophosphate biosynthesis; thiamin pyrophosphate biosynthetic process; thiamine diphosphate anabolism; thiamine diphosphate biosynthesis; thiamine diphosphate formation
Parent terms: is a thiamine diphosphate metabolic process; is a thiamine-containing compound biosynthetic process; is a organophosphate biosynthetic process
Aspect: biological process
Evidence codes: IBA biological aspect of ancestor; IEA electronic annotation

Genes annotated directly (1):
- DDB_G0267546 (hypothetical protein): involved in, IEA; IBA
